Organism: Homo sapiens
Source: Harmonizome
Phenotype-causing gene mutations of human phenotypes from disease knowledgebases

neonatal alloimmune thrombocytopenia: ITGB3
  Low platelet count associated with maternal platelet-specific alloantibodies. (Human Phenotype Ontology, HP_0004809)
absent retinal pigment epithelium: ABCA4
recurrent spontaneous abortion: HTR1A, SYCP3
  Repeated episodes of abortion (Expulsion of the product of fertilization before completing the term of gestation) without deliberate interference. (Human Phenotype Ontology, HP_0200067)
non-midline cleft palate: GLI2, PTCH1, SUMO1
abnormality of the epiphysis of the proximal phalanx of the 3rd finger: GDF5
abnormality of the lacrimal gland: FGF10, FGFR2, FGFR3
  Abnormality of the lacrimal gland, i.e., of the almond-shaped gland that secretes the aqueous layer of the tear film for each eye. (Human Phenotype Ontology, HP_0011482)
visual auras: EPM2A, NHLRC1
  Auras with sensation of flashing or flickering lights, spots, simple patterns, scotomata, or amaurosis. (Human Phenotype Ontology, HP_0011165)
decreased taste sensation: ELP1, SLC39A4, WNK1
pancreatic pseudocyst: PRSS1, SPINK1
  Cyst-like space not lined by epithelium and contained within the pancreas. Pancreatic pseudocysts are often associated with pancreatitis. (Human Phenotype Ontology, HP_0005206)
small earlobe: CDC6, FIG4, KCTD1
  Reduced volume of the earlobe. (Human Phenotype Ontology, HP_0000385)
abnormality of superior crus of antihelix: FLNA
  An abnormality of the superior crus of the antihelix is the upper cartilaginous ridge arising at the bifurcation of the antihelix that ends beneath the fold of the ascending helix, and separates the concha from the triangular fossa. (Human Phenotype Ontology, HP_0011245)
diffuse glomerular basement membrane lamellation: COL4A3, COL4A4, COL4A5
  Presence of abnormal additional layers of the basement membrane of the glomerulus. (Human Phenotype Ontology, HP_0030034)
absent cellular immunity: AK2
lower lip pit: IRF6, TFAP2A
  Depression located on the vermilion of the lower lip, usually paramedian. (Human Phenotype Ontology, HP_0000196)
increased skull ossification: HGSNAT, NAGLU, SGSH
  An increase in the magnitude or amount of ossification of the skull. (Human Phenotype Ontology, HP_0004330)
increased igg level: CASP10, FAS, FASLG
  An abnormally increased level of immunoglobulin G in blood. (Human Phenotype Ontology, HP_0003237)
limited wrist movement: PIEZO2, SALL4, SHOX
  An abnormal limitation of the mobility of the wrist. (Human Phenotype Ontology, HP_0006248)
abnormal axonemal organization of respiratory motile cilia: CCDC39, CCDC40
  Abnormal arrangement of the structures of the axoneme, which is the cytoskeletal structure that forms the inner core of the motile cilium and displays a canonical 9 + 2 microtubular pattern of motile cilia studded with dynein arms. (Human Phenotype Ontology, HP_0012258)
distal renal tubular acidosis: ATP6V0A4, CA2, FN1, SLC4A1
  A type of renal tubular acidosis characterized by a failure of acid secretion by the alpha intercalated cells of the cortical collecting duct of the distal nephron. The urine cannot be acidified below a pH of 5.3, associated with acidemia and hypokalemia. (Human Phenotype Ontology, HP_0008341)
lip telangiectasia: ACVRL1, ENG, LBR, NAGA
  Telangiectasia (that is, the presence of small dilated superficial blood vessels) of the lips. (Human Phenotype Ontology, HP_0000214)
bilateral cleft lip: GLI2, PTCH1
  A non-midline cleft of the upper lip on the left and right sides. (Human Phenotype Ontology, HP_0100336)
congenital thrombocytopenia: GATA1, HOXA11, WAS
  Thrombocytopenia with congenital onset. (Human Phenotype Ontology, HP_0001905)
abnormality of the temporal bone: GDF3, GDF6
  Abnormality of the temporal bone of the skull, which is situated at the sides and base of the skull roughly underlying the region of the face known as the temple. (Human Phenotype Ontology, HP_0009911)
depigmented lesions of the retinal pigment epithelium: RGR
discoid lupus erythematosus: C1R, CYBA, CYBB, NCF1, NCF2
enlarged epiphysis of the proximal phalanx of the 2nd finger: GDF5
congenital palmoplantar keratosis: CTSC
severe recurrent varicella: CYBB
large posterior fontanelle: PAX8
  An enlargement of the posterior fontanelle relative to age-dependent norms. (Human Phenotype Ontology, HP_0004491)
increased laxity of ankles: COL6A1, COL6A2, COL6A3

Collection: HPO Gene-Disease Associations
